# increased habenula size

Organism: Mus musculus
Source: Mouse Genome Informatics, Mammalian Phenotype annotations of single-gene genotypes

greater size of the group of nuclei that makes up the small eminence on the dorsomedial surface of the thalamus, just in front of the dorsal commissure on the lateral edge of the habenular trigone

Genes whose perturbation gives this phenotype (1):
- Chd7 (chromodomain helicase DNA binding protein 7): Chd7<tm2a(EUCOMM)Wtsi>/Chd7<+> PMID:36232804

Identifier: MP:0012481
Synonyms: enlarged habenular nucleus
Parent terms: is a abnormal habenula morphology
